Organism: Homo sapiens
Source: ChEA3, Enrichr query co-occurrence library
Content: the 300 genes that most often appear with the factor in gene lists submitted for enrichment analysis

Co-occurring genes (295):
GATA3, ZIC1, OSER1, SHOX2, SOX11, PITX2, EBF1, TINAGL1, IGFBP5, EN2, PRRX1, SOX9, AURKB, EMX2, FOS, FOXC1, GBX2, NR4A2, LHX2, EBF2, MSX1, NR2F2, SULF1, TBX15, SLIT2,
FOXA1, IRX1, COL1A1, FST, PXDN, PAX3, TWIST1, LPAR1, DLX2, EBF3, EGR1, IRX2, SFRP1, SIX1, SOX2, PAX6, GLI2, SLC6A2, ZIC2, CYP26B1, POU3F3, PTP4A3, WNT5A, KIF26B, LHX9,
SFRP2, COL5A1, LEF1, IRX3, IGFBP3, NRN1, NCOA3, ID4, LOXL2, DLEC1, LMX1B, ADAM12, TWIST2, CXCR4, BDNF, INHBB, DLX1, TBX18, GATA6, ALX4, NELL2, FLRT2, NR2F1, FOXF2, BHLHE40,
EGR2, HHAT, COL11A1, TBX3, MEIS1, DLX5, LMX1A, CACNA1A, DLK1, PBX1, PAX9, KLF4, PDGFRA, TFAP2A, PTGS2, CXCL10, MSX2, FOXD1, FOXQ1, ATF3, GFRA1, DDR2, MAFB, IRX5, CHD6,
TFAP2B, INHBA, VCAN, CCN2, HOXC6, CDH2, MECOM, CDH11, CYP1B1, PAX2, CXCL14, HOXD10, NPTX2, HOXC8, SIX2, MAF, PLPPR3, MEIS2, BCL11A, MLF2, LHX1, EGR3, RUNX1, HOXA7, OTX1,
COL5A2, ESRRG, PTX3, NFIB, CREB3L1, ZFHX4, RUNX1T1, POU3F2, MN1, KIT, HOXC10, MME, BMP2, POSTN, PITX1, FN1, DMRTA2, NPRL3, ALDH1A3, INSM1, DUSP6, MEOX2, JUN, CXXC1, FGFR1,
DKK1, NTRK2, SERPINE2, KCNK2, IGF2, GREM1, FOXA2, THBS2, CDH19, SERPINB8, PPARG, PLXNA2, SOX17, EYA2, POU4F1, FBN2, AFF3, HOXA5, BCL11B, ONECUT2, PROX1, HOXA10, ANK1, LRIG1, IGFBP2,
CCN1, POU3F1, FGFR2, ELAVL2, HOOK1, FOXC2, COL3A1, LAMC2, BMP7, PRDM1, FZD9, CADPS2, CRABP1, GATD3, DCLK1, HOXC13, HOXD11, PCDH7, GATA4, GDNF, SATB2, WT1, SLIT1, NPPC, RUNX3,
GATA2, SERTAD4, HAND2, THBS1, PCOLCE2, PRRX2, HOXD8, CBLN1, ZBTB16, SOX4, EYA1, ALDH1A2, TFAP2C, SLC7A11, COL12A1, HMGA2, EOMES, OSR2, PCDHB16, ALX1, PCDH17, HOXC9, IGF1, ZFHX3, SP8,
ZIC5, HOXC4, TNC, SOX6, GJA1, TGFBI, TMEFF2, CXCL12, HIC1, CCL2, HLX, SIM2, PAX7, LGALSL, TGFB2, CDKN2A, GAS1, MRTFA, FOXD3, CNTNAP2, TSHZ3, SALL1, EFEMP1, CRLF1, BMPER,
EYA4, BASP1, SULF2, HOOK2, NTN1, MYC, ADAMTS5, MMP9, HAS2, FLI1, DPYSL2, FOXG1, NFIA, UNCX, EGFR, PENK, SMIM29, CAVIN2, NEUROG2, BARX1, CYP26A1, LYPD1, NMNAT2, GREM2, WNT4,
CCND2, RGMA, EFNB2, VCAM1, COL6A3, ADM, PAX5, EPHA4, ACKR3, TIMP3, NR5A2, TSHZ2, MMP2, SGK1, KLF5, HOXD9, BARHL2, SNAI2, PDZRN3, HEY1

Transcription factor: EN1 (engrailed homeobox 1)
